Gene set: ERC1
Species: Homo sapiens
Database: Harmonizome dataset NURSA Protein-Protein Interactions
Description: ELKS/RAB6-interacting/CAST family member 1. The protein encoded by this gene is a member of a family of RIM-binding proteins. RIMs are active zone proteins that regulate neurotransmitter release. This gene has been found fused to the receptor-type tyrosine kinase gene RET by gene rearrangement due to the translocation t(10;12)(q11;p13) in thyroid papillary carcinoma. Alternative splicing results in multiple transcript variants. [provided by RefSeq, Jul 2014] (NCBI Entrez Gene Database, 23085)
Link: http://www.ncbi.nlm.nih.gov/gene/23085
Set type: interacting protein
Association: protein-protein associations by co-occurrence of proteins in complexes recovered using IP-MS
Measurement: protein complex by immuno-precipitation followed by mass spectrometry

Genes (3):
FN1, FBXO11, RELCH
